Compound: PD231028
Species: Homo sapiens
Database: Probes & Drugs

Targets (4):
- L3MBTL1 (L3MBTL histone methyl-lysine binding protein 1): biochemical pActivity 5.4
- NPC1 (NPC intracellular cholesterol transporter 1): biochemical pActivity 5.85
- RAB9A (RAB9A, member RAS oncogene family): biochemical pActivity 5.95
- RORC (RAR related orphan receptor C): biochemical pActivity 4.8
